[Haemophilus] ducreyi 35000HP: curated Gene Ontology annotations
Source: UniProt-GOA
Evidence codes: EXP inferred from experiment; IMP mutant phenotype; IPI physical interaction; ISS sequence or structural similarity

23S rRNA pseudouridine(1911/1915/1917) synthase activity (molecular function, GO:0160140)
- rluD (Ribosomal large subunit pseudouridine synthase D): enables, ISS

23S rRNA pseudouridine(746) synthase activity (molecular function, GO:0160142)
- rluA (Dual-specificity RNA pseudouridine synthase RluA): enables, ISS

ADP-heptose-lipopolysaccharide heptosyltransferase activity (molecular function, GO:0008713)
- waaF (Lipooligosaccharide heptosyltransferase 2): enables, ISS

D-glycero-beta-D-manno-heptose 1,7-bisphosphate 7-phosphatase activity (molecular function, GO:0034200)
- gmhB (D-glycero-beta-D-manno-heptose-1,7-bisphosphate 7-phosphatase): enables, ISS

magnesium ion binding (molecular function, GO:0000287)
- gmhB: enables, ISS

protein binding (molecular function, GO:0005515)
- lspA1 (Filamentous haemagglutinin FhaB/tRNA nuclease CdiA-like TPS domain-containing protein): enables, IPI with UniProtKB:O43639 PMID:24902122; enables, IPI with UniProtKB:P41240 PMID:24902122; enables, IPI with UniProtKB:P62993 PMID:24902122

tRNA pseudouridine(32) synthase activity (molecular function, GO:0160151)
- rluA: enables, ISS

transaldolase activity (molecular function, GO:0004801)
- tal (Transaldolase): enables, ISS

zinc ion binding (molecular function, GO:0008270)
- gmhB: enables, ISS

negative regulation of gene expression (biological process, GO:0010629)
- cpxR (Transcriptional regulatory protein CpxR): involved in, IMP PMID:19451237

symbiont-mediated perturbation of host defenses (biological process, GO:0030682)
- sapA (Solute-binding protein family 5 domain-containing protein): involved in, IMP PMID:20086092

cell outer membrane (cellular component, GO:0009279)
- hgbA (Hemoglobin and hemoglobin-haptoglobin-binding protein): located in, EXP PMID:8613384; located in, EXP PMID:7890379

cytoplasm (cellular component, GO:0005737)
- sdhE (FAD assembly factor SdhE): located in, ISS
- rluD: located in, ISS

periplasmic space (cellular component, GO:0042597)
- znuA (High-affinity zinc uptake system protein ZnuA): located in, EXP PMID:10496878

plasma membrane (cellular component, GO:0005886)
- ppiD (Periplasmic chaperone PpiD): located in, ISS
- corA (Magnesium transport protein CorA): located in, ISS
- zapG (Z-ring associated protein G): located in, ISS
